Gene set: elk4
Organism: Homo sapiens
Source: Harmonizome dataset GeneRIF Biological Term Annotations
Set type: biological term
Association: gene-biological term associations from literature-supported statements describing functions of genes
Measurement: association by literature curation
ELK4, ETS-domain protein (SRF accessory protein 1). This gene is a member of the Ets family of transcription factors and of the ternary complex factor (TCF) subfamily. Proteins of the TCF subfamily form a ternary complex by binding to the the serum response factor and the serum reponse element in the promoter of the c-fos proto-oncogene. The protein encoded by this gene is phosphorylated by the kinases, MAPK1 and MAPK8. Several transcript variants have been described for this gene. [provided by RefSeq, Jul 2008] (NCBI Entrez Gene Database, 2005)

Genes (2):
ELK4, NR2C2
